Relations of Homo sapiens IGSF11 in curated interaction databases, through Pathway Commons

IGSF11 interacts with LXN (IntAct/BioGRID) [PMID 32296183].